Compound: Purvalanol A
Species: Homo sapiens
Database: DSigDB
Evidence: kinase inhibitor profiling, RBC panel

Targets (2):
- CDK2 (cyclin dependent kinase 2): 6.91% of control activity at 0.5uM; 9.88% of control activity at 0.5uM
- CDK5 (cyclin dependent kinase 5): 2.61% of control activity at 0.5uM; 3.87% of control activity at 0.5uM
